Organism: Mus musculus
Source: Alliance of Genome Resources disease annotations
Evidence codes: IEA electronic annotation; TAS traceable author statement

Associated genes (5):
- Trpm7 (transient receptor potential cation channel, subfamily M, member 7): implicated via orthology, IEA based on Trpm (Dme)
- Trpm3 (transient receptor potential cation channel, subfamily M, member 3): implicated via orthology, IEA based on Trpm (Dme)
- Trpm6 (transient receptor potential cation channel, subfamily M, member 6): implicated via orthology, IEA based on Trpm (Dme)
- Otud7a (OTU domain containing 7A): implicated, TAS (Otud7a<em1Cpsc>) PMID:29395075
- Trpm1 (transient receptor potential cation channel, subfamily M, member 1): implicated via orthology, IEA based on Trpm (Dme)

Disease: chromosome 15q13.3 microdeletion syndrome
A chromosomal deletion syndrome that is characterized by intellectual dsability, developmental delay, autism spectrum disorder and seizure, has material basis in autosomal dominant inheritance of partial deletion of the long arm of chromosome 15.
Identifier: DOID:0060394
Synonyms: 15q13.3 microdeletion; 15q13.3 microdeletion syndrome; chromosome 15q13.3 deletion syndrome
Parent terms: is a chromosomal deletion syndrome; is a intellectual disability; is a visual epilepsy
